# ZNF66 (zinc finger protein 66)

Organism: Homo sapiens
Source: ChEA3 tissue library, upper GI
Content: genes co-expressed with the factor in samples of this tissue

Co-expressed genes (300):
DRD1, DDX55P1, AL356289.1, FHAD1, AURKAP1, CCDC39, CCDC191, CFAP299, RP11-339B21.8, DNAI3, SPEF2, NHLRC4, CCDC146, CFAP45, KIAA2012, PMS2P6, ALMS1P1, CFAP53, HMGB1P3, DCDC1, CFAP92, NACAP5, CEP290, CFAP263, ERBB4,
METRN, SPAG16, TRMT9B, LINC00933, BLK, RP11-1072C15.1, BCAS4, CFAP36, TTC16, AC006978.6, AADACL2, BEND2, VWA3B, MNS1, RP11-339B9.1, GLB1L3, SPATA2P1, OR4A14P, GDF5, SPAG17, RSPH4A, CFC1B, CCDC157, RP11-483G21.3, WDR49,
ANKRD26, PDZD7, PUS1, VNN1, SRL, UPF2, SLC44A5, RIBC2, ANKRD11, ANKRD36, TYR, CREG2, CHCHD6, MEIG1, CCDC148, RPL26P19, RP11-147L13.7, OVCH2, AKAP8L, KIF21A, ALG13, DNAAF4, CCDC181, SRSF11, RP9P,
TTC29, XPC, BIK, RPGR, DNAH11, RP11-313P13.4, DNAI7, SLC25A41, DNAAF11, DYNC2I1, CFAP73, METTL2A, MYO6, CSPP1, CFAP184, DNAH12, DNAH3, MED12L, CFAP57, CIB1, PPP6R2, RP11-341D18.2, NBPF9, MEIOC, CEP152,
CCDC93, WDR70, TSNAXIP1, IGSF10, VPS53, SUDS3, AC090094.1, IFTAP, OAZ3, TSEN2, TUBA4B, FGGY, IK, GCC2, TLCD2, DNAJC3, CLDN7, CCDC81, NPHP1, DNAAF10, CFAP43, IFT56, ANKRD45, C16orf46, ATP2C2,
GTPBP3, RP11-371A22.1, SERPINI2, MAN1A2, ADAMTSL3, ZNF621, NANOS1, PTPN3, CFAP251, EGR4, ABCA13, CRB3, DNAH6, VWA3A, BAIAP3, RPS7P14, BRD7, KDM4C, RP11-58E21.1, FAM81B, SIGLEC11, RP11-583F2.1, TECRL, CCDC180, NEMF,
METTL25B, CLXN, AK7, TTL, TUBGCP5, SNRNP27, TRAPPC12, AC004953.1, SCAF4, RP11-10O17.1, GTF2F1, SLC11A1, CCDC198, RPL21P18, NPM2, DDHD1, ERLEC1, OTUD3, STK33, ABHD3, ARL11, FAM110C, PNISR, CCDC88B, PATL1,
CIMIP5, DMRTA1, CNTRL, ABHD1, PRPF40A, TONSL, VWA5B1, G6PC3, DCAF10, RP11-318G8.2, MAK, RHPN1, TSGA10, C4orf33, DOCK8, CARS1, CIBAR2, CCDC124, ZMAT2, AUNIP, NHLRC3, MEFV, ZNF273, C1orf141, SPAG8,
NSRP1, GRM6, RP11-188C12.2, C6, TTLL5, PPHLN1, SPCS1, NOM1, METTL13, FDXR, DYNLT5, RPL13AP5, BRD7P2, ARHGAP39, MALSU1, TSPAN19, MT-ND3, GON4L, SPN, CDK5RAP1, SMARCE1, LSG1, MLF1, LRRC46, MB,
GIPR, EIF2AK1, PARD3B, CDHR3, IL19, HSBP1, SAXO6, EFL1P1, MAP2K6, FHIP2B, OTUD4, RNLS, SAXO4, NDUFV3, TRIM37, ADA2, PRICKLE3, FAM86DP, SSTR2, HSP90AB4P, IFT38, KIF27, CAPS, MARVELD2, TNFRSF9,
CCDC171, LDHAL6CP, GABPB2, PKIB, VIPR2, C14orf180, VEZF1, ATP6V0D2, LBHD1, EP300, CFAP210, AK9, CRACR2A, PPTC7, PYCR2, ZNF471, FLJ42102, KDM5A, BPHL, NSUN5, EPPIN, ANKUB1, ZNF490, CYP3A43, RP11-231N9.1,
AL354828.1, GPAA1P2, CTSS, CCDC13, MPHOSPH8, ISYNA1, INTU, RAB27A, RPS27AP1, ZNF844, CD38, TRPM8, FAM197Y9, UACA, AP3M2, DYDC2, TFPI, RRM2B, STX18, TMEM120B, GPR82, FAM161A, MYH7B, TRMT13, HYDIN
